GO term: sour taste receptor activity
Species: Gallus gallus
Database: Gene Ontology annotations
Description: Combining with soluble sour compounds to initiate a change in cell activity. These receptors are responsible for the sense of sour taste.
Identifier: GO:0033040
Parent terms: is a taste receptor activity
Aspect: molecular function
Evidence codes: IEA electronic annotation

Genes annotated directly (1):
- PKD2L1 (polycystin 2 like 1, transient receptor potential cation channel): contributes to, IEA
